LY6G6C
Homo sapiens, Harmonizome dataset Pathway Commons Protein-Protein Interactions

lymphocyte antigen 6 complex, locus G6C. LY6G6C belongs to a cluster of leukocyte antigen-6 (LY6) genes located in the major histocompatibility complex (MHC) class III region on chromosome 6. Members of the LY6 superfamily typically contain 70 to 80 amino acids, including 8 to 10 cysteines. Most LY6 proteins are attached to the cell surface by a glycosylphosphatidylinositol (GPI) anchor that is directly involved in signal transduction (Mallya et al., 2002 [PubMed 12079290]).[supplied by OMIM, Mar 2008] (NCBI Entrez Gene Database, 80740)

Link: http://www.ncbi.nlm.nih.gov/gene/80740
Set type: interacting protein
Association: protein-protein associations from low-throughput or high-throughput protein-protein interaction data
Measurement: association by data aggregation

Genes (1):
- ZDHHC17 (zDHHC palmitoyltransferase 17)
